Organism: Homo sapiens
Source: Harmonizome dataset PFOCR Pathway Figure Associations 2024
Set type: pathway
Association: protein-pathway associations extracted from figures in published literature
Measurement: association by literature curation

Genes (8):
- BAX (BCL2 associated X, apoptosis regulator)
- CD44 (CD44 molecule (IN blood group))
- CLOCK (clock circadian regulator)
- CRY1 (cryptochrome circadian regulator 1)
- CRY2 (cryptochrome circadian regulator 2)
- CRYZ (crystallin zeta)
- GC (GC vitamin D binding protein)
- MTOR (mechanistic target of rapamycin kinase)

Gene set: PMC10310980__F1
Circadian clocks in cancer: Mechanisms and clinical implications (Pathway Figure Optical Character Recognition, )
Study: PMC10310980
Link: https://pfocr.wikipathways.org/figures/PMC10310980__F1.html
